Disease: psoriasis
Species: Mus musculus
Database: Rat Genome Database disease ontology annotations
Description: A skin disease that is characterized by patches of thick red skin and silvery scales.
Identifier: DOID:8893
Synonyms: palmoplantaris pustulosis; PALMOPLANTAR PUSTULOSIS; Psoriases; pustular psoriasis 2; pustular psoriasis of palms and soles; pustulosis of palms and soles
Parent terms: is a autoimmune disease of skin and connective tissue; is a primary immunodeficiency disease; is a Papulosquamous Skin Diseases
Child terms with annotated genes: pustular psoriasis 14 (1); psoriasis 2 (1); psoriasis 7 (1); psoriasis 15 (1); psoriasis 13 (1); pustulosis of palm and sole (2); plaque psoriasis (3); psoriatic arthritis (27); parapsoriasis (2)
Evidence codes: IAGP association of genotype and phenotype; IDA direct assay; IEP expression pattern; IMP mutant phenotype; ISO sequence orthology

Genes annotated directly (119):
- Cyp2s1 (cytochrome P450, family 2, subfamily s, polypeptide 1): ISO from CTD PMID:12711469
- Gstp1 (glutathione S-transferase, pi 1): ISO PMID:21805023
- Mbl2 (mannose-binding lectin (protein C) 2): susceptibility, ISO PMID:23113841
- Cdkn1a (cyclin dependent kinase inhibitor 1A): ISO PMID:7636313
- Il18 (interleukin 18): ISO PMID:17611614 | treatment, ISO PMID:22291810
- Lta (lymphotoxin A): susceptibility, ISO PMID:12709814
- Il17ra (interleukin 17 receptor A): ISO from ClinVar
- Vdr (vitamin D (1,25-dihydroxyvitamin D3) receptor): ISO from GAD PMID:15118671; ISO PMID:17763859 | susceptibility, ISO PMID:24055231; ISO PMID:24320988 | treatment, ISO PMID:15864137; ISO PMID:20716226
- Pcna (proliferating cell nuclear antigen): ISO from CTD PMID:10384915
- Vnn3 (vanin 3): ISO from CTD PMID:19322213
- Tnfrsf1a (tumor necrosis factor receptor superfamily, member 1a): treatment, ISO PMID:15998370
- Nfkbia (nuclear factor of kappa light polypeptide gene enhancer in B cells inhibitor, alpha): ISO from CTD PMID:20953190
- Flt1 (FMS-like tyrosine kinase 1): disease progression, ISO PMID:20980160
- Tyk2 (tyrosine kinase 2): ISO from CTD PMID:20953190
- Cry2 (cryptochrome circadian regulator 2): ISO from CTD PMID:41242269
- Serpinb8 (serine (or cysteine) peptidase inhibitor, clade B, member 8): ISO from CTD PMID:20953187
- Il12b (interleukin 12b): ISO from CTD PMID:19169254
- Csmd1 (CUB and Sushi multiple domains 1): ISO from CTD PMID:20953187
- Ptpn22 (protein tyrosine phosphatase, non-receptor type 22 (lymphoid)): onset, ISO PMID:18341666 | susceptibility, ISO PMID:18923449
- Ccr6 (C-C motif chemokine receptor 6): IMP PMID:19662682; ISO PMID:10843722
- Il4 (interleukin 4): ISO PMID:15039646; ISO from CTD PMID:19169254 | treatment, IDA PMID:19729876
- Kdr (kinase insert domain protein receptor): ISO PMID:20071151 | treatment, IMP PMID:23732650
- Eln (elastin): treatment, ISO PMID:6893335
- Il6 (interleukin 6): ISO from CTD PMID:16844318
- Card14 (caspase recruitment domain family, member 14): ISO from CTD PMID:23143594
- Il25 (interleukin 25): ISO PMID:23657503
- Ikbkb (inhibitor of kappaB kinase beta): IMP PMID:16397523
- Ccr5 (C-C motif chemokine receptor 5): ISO PMID:23954573
- Tnip1 (TNFAIP3 interacting protein 1): ISO from CTD PMID:19169254
- Crp (C-reactive protein, pentraxin-related): ISO from CTD PMID:12559600; ISO PMID:22503884 | treatment, ISO PMID:22754198
- Tgfa (transforming growth factor alpha): ISO from CTD PMID:7519033
- Clu (clusterin): ISO PMID:23522962
- Pparg (peroxisome proliferator activated receptor gamma): ISO from CTD PMID:10815854
- Zc3h12c (zinc finger CCCH type containing 12C): ISO from CTD PMID:23143594
- Ap1s3 (adaptor-related protein complex AP-1, sigma 3): ISO from CTD
- Il20 (interleukin 20): ISO PMID:21109726
- Nampt (nicotinamide phosphoribosyltransferase): ISO PMID:22151390
- Cp (ceruloplasmin): ISO from CTD PMID:12559600
- Rnf114 (ring finger protein 114): ISO from CTD PMID:20953190
- Nat2 (N-acetyltransferase 2 (arylamine N-acetyltransferase)): susceptibility, ISO PMID:19334527
- Lce3c (late cornified envelope 3C): ISO from CTD PMID:19169253
- Il1b (interleukin 1 beta): ISO from CTD PMID:7744320
- Ifih1 (interferon induced with helicase C domain 1): ISO from CTD PMID:20953190
- Cyp1a1 (cytochrome P450, family 1, subfamily a, polypeptide 1): susceptibility, ISO PMID:12713578
- Psmb9 (proteasome (prosome, macropain) subunit, beta type 9 (large multifunctional peptidase 2)): ISO PMID:17581627
- Pttg1 (pituitary tumor-transforming gene 1): ISO from CTD PMID:20953187
- Apoe (apolipoprotein E): ISO from CTD PMID:16433808 | susceptibility, ISO PMID:16433808; ISO PMID:19499236
- Cadm2 (cell adhesion molecule 2): ISO PMID:21864505
- Nos2 (nitric oxide synthase 2, inducible): ISO from CTD PMID:20953189
- Hif1a (hypoxia inducible factor 1, alpha subunit): ISO PMID:17495954; ISO PMID:23517877
- Stat4 (signal transducer and activator of transcription 4): susceptibility, ISO PMID:19500629
- Tap2 (transporter 2, ATP-binding cassette, sub-family B (MDR/TAP)): susceptibility, ISO PMID:17581627
- Rbp4 (retinol binding protein 4, plasma): ISO PMID:22151390
- Adrb2 (adrenergic receptor, beta 2): ISO PMID:8763426 | susceptibility, ISO PMID:15265530
- Cx3cr1 (C-X3-C motif chemokine receptor 1): ISO PMID:17002687
- Vnn1 (vanin 1): ISO from CTD PMID:19322213
- Il13 (interleukin 13): ISO from CTD PMID:19169254 | susceptibility, ISO PMID:23617596
- Icam1 (intercellular adhesion molecule 1): severity, ISO PMID:8094011 | treatment, ISO PMID:16181457; ISO PMID:2015706
- C2 (complement C2): ISO PMID:6559061
- Lpin2 (lipin 2): ISO from ClinVar PMID:25741868
- Tgfb1 (transforming growth factor, beta 1): severity, ISO PMID:15072741
- Traf3ip2 (TRAF3 interacting protein 2): ISO from CTD PMID:20953186
- Ccl20 (C-C motif chemokine ligand 20): IMP PMID:22895364; ISO PMID:10843722 | treatment, ISO PMID:16081850
- Vegfa (vascular endothelial growth factor A): IAGP from MouseDO; ISO from CTD PMID:16385345; ISO PMID:8064230 | disease progression, ISO PMID:20980160 | onset, ISO PMID:14962110 | treatment, IMP PMID:19995970
- H2-Ab1 (histocompatibility 2, class II antigen A, beta 1): susceptibility, ISO PMID:15009387
- Ifnlr1 (interferon lambda receptor 1): ISO from CTD PMID:20953190
- Rigi (RNA sensor RIG-I): ISO from CTD PMID:23143594
- Areg (amphiregulin): ISO PMID:15955087
- Ehmt1 (euchromatic histone methyltransferase 1): ISO from ClinVar PMID:25741868
- Itgb2 (integrin beta 2): IAGP from MouseDO; IMP PMID:19812597
- Mki67 (antigen identified by monoclonal antibody Ki 67): ISO from CTD PMID:10384915; ISO PMID:22499302
- Tap1 (transporter 1, ATP-binding cassette, sub-family B (MDR/TAP)): susceptibility, ISO PMID:11194890
- Carm1 (coactivator-associated arginine methyltransferase 1): ISO from CTD PMID:23143594
- Ccr2 (C-C motif chemokine receptor 2): ISO PMID:15370700
- Cav1 (caveolin 1, caveolae protein): ISO PMID:12366416
- Csf2 (colony stimulating factor 2 (granulocyte-macrophage)): ISO from CTD PMID:7744320
- Il13ra1 (interleukin 13 receptor, alpha 1): ISO PMID:14527737
- Tnfaip3 (tumor necrosis factor, alpha-induced protein 3): ISO from CTD PMID:19169254
- Trp53 (transformation related protein 53): ISO from CTD PMID:10384915
- Cfh (complement component factor h): severity, ISO PMID:2973157
- Cfi (complement component factor i): severity, ISO PMID:2973157
- Runx3 (runt related transcription factor 3): ISO from CTD PMID:23143594
- Cat (catalase): ISO from CTD PMID:12559600; ISO PMID:12602965 | treatment, IEP PMID:24018880; ISO PMID:12165738
- Comt (catechol-O-methyltransferase): ISO PMID:24001377
- Bank1 (B cell scaffold protein with ankyrin repeats 1): susceptibility, ISO PMID:21989138
- Il23a (interleukin 23, alpha subunit p19): ISO from CTD PMID:19169254
- Sod2 (superoxide dismutase 2, mitochondrial): ISO from CTD PMID:7744320; ISO PMID:7744320
- Tnf (tumor necrosis factor): ISO PMID:16821276; ISO from CTD PMID:16844318 | susceptibility, ISO PMID:9326391
- Il10 (interleukin 10): onset, ISO PMID:11298547
- Alb (albumin): ISO PMID:22607558
- Cast (calpastatin): ISO PMID:15654835
- Rel (Rel proto-oncogene, NFKB subunit): ISO from CTD PMID:20953190
- Irak1 (interleukin-1 receptor-associated kinase 1): ISO PMID:23018031
- Tagap (T cell activation Rho GTPase activating protein): ISO from CTD PMID:23143594
- Cfb (complement factor B): ISO PMID:6559061
- Ren1 (renin 1 structural): ISO from CTD PMID:3540694
- Fabp5 (fatty acid binding protein 5, epidermal): ISO PMID:16283139
- Igf1 (insulin-like growth factor 1): ISO PMID:21241374
- Alox12 (arachidonate 12-lipoxygenase): ISO PMID:8304420
- Lce3d (late cornified envelope 3D): ISO from CTD PMID:20953190
- Il2 (interleukin 2): disease progression, ISO PMID:2448994
- Epas1 (endothelial PAS domain protein 1): ISO PMID:17495954
- Ctla4 (cytotoxic T-lymphocyte-associated protein 4): treatment, ISO PMID:10974034
- Tlr4 (toll-like receptor 4): ISO PMID:23457721
- Il3 (interleukin 3): ISO PMID:19889595
- Gjb2 (gap junction protein, beta 2): ISO from CTD PMID:20953187
- Ager (advanced glycosylation end product-specific receptor): ISO PMID:12029499
- Il23r (interleukin 23 receptor): ISO from CTD PMID:19169254; ISO PMID:23093364 | susceptibility, ISO PMID:17587057; ISO PMID:20978829
- Erap1 (endoplasmic reticulum aminopeptidase 1): ISO from CTD PMID:20953187
- Stat3 (signal transducer and activator of transcription 3): IAGP from MouseDO; ISO from CTD PMID:23143594 | treatment, IEP PMID:23594598; ISO PMID:20811392
- Cd40 (CD40 antigen): susceptibility, ISO PMID:21645569
- Tlr2 (toll-like receptor 2): ISO PMID:23457721
- Gba1 (glucosylceramidase beta 1): ISO PMID:15610510
- Dusp1 (dual specificity phosphatase 1): ISO PMID:22924482
- Anxa1 (annexin A1): ISO PMID:8919037
- Il36rn (interleukin 36 receptor antagonist): ISO from CTD
- Il17a (interleukin 17A): IEP PMID:23359500; IMP PMID:21172868; ISO PMID:23359500 | treatment, IDA PMID:24286371; ISO PMID:20926833
- Fbxl19 (F-box and leucine-rich repeat protein 19): ISO from CTD PMID:20953189
- H2-Aa (histocompatibility 2, class II antigen A, alpha): susceptibility, ISO PMID:15009387

Genes annotated directly: IAGP from MouseDO (4):
- S100a7a (S100 calcium binding protein A7A)
- Arpc4 (actin related protein 2/3 complex, subunit 4)
- Sptlc2 (serine palmitoyltransferase, long chain base subunit 2)
- Ttc7 (tetratricopeptide repeat domain 7)

Shown not to apply (5):
- Ager : no association, ISO PMID:12029499
- Cfb : no association, ISO PMID:2609873
- Il13 : no association, ISO PMID:21349879
- Ptpn22 : no association, ISO PMID:18341666; ISO PMID:20039785
- Vdr : no association, ISO PMID:21951018; ISO PMID:24320988

Further genes annotated to more specific terms (18):
Bmp4, Ccl4, Cd68, Cxcl15, Gstk1, Gstm1, Gstt1, H2-Q1, H2-T23, Mefv, Mme, Mmp1a, Mmp1b, Mmp3, Nod2, Nr4a2, Pecam1, Runx2
